Trichorhinophalangeal Syndrome
Rattus norvegicus, Rat Genome Database disease ontology annotations

Identifier: DOID:9005517
Synonyms: trichorhinophalangeal syndromes
Parent terms: is a syndrome; is a osteochondrodysplasia
Child terms with annotated genes: trichorhinophalangeal syndrome type III (1); trichorhinophalangeal syndrome type I (1); trichorhinophalangeal syndrome type II (1)
Evidence codes: ISO sequence orthology

Genes annotated directly (1):
- Trps1 (transcriptional repressor GATA binding 1): ISO from ClinVar PMID:25741868
